butyrate-CoA ligase activity (GO:0047760)
Homo sapiens, miEAA, GO Annotations indirect mature

microRNAs (44):
hsa-miR-6888-3p, hsa-miR-3191-5p, hsa-miR-374b-5p, hsa-miR-23b-3p, hsa-miR-526b-5p, hsa-miR-4480, hsa-miR-216b-5p, hsa-miR-3615, hsa-miR-130a-5p, hsa-miR-6758-3p, hsa-miR-3680-3p, hsa-miR-579-3p, hsa-miR-664b-3p, hsa-miR-1250-3p, hsa-miR-374a-5p, hsa-miR-6847-5p, hsa-miR-218-2-3p, hsa-miR-6817-3p, hsa-let-7g-3p, hsa-miR-7849-3p, hsa-miR-23a-3p, hsa-miR-5571-5p, hsa-miR-557, hsa-miR-4320, hsa-miR-335-5p,
hsa-miR-6844, hsa-miR-4797-5p, hsa-miR-450b-5p, hsa-miR-3120-5p, hsa-miR-7110-3p, hsa-miR-18a-3p, hsa-miR-6873-3p, hsa-miR-3184-3p, hsa-miR-593-3p, hsa-miR-6807-5p, hsa-miR-8055, hsa-miR-153-5p, hsa-let-7a-2-3p, hsa-miR-23c, hsa-miR-4742-3p, hsa-miR-507, hsa-miR-6895-3p, hsa-miR-6818-3p, hsa-miR-6812-3p
